Organism: Mus musculus
Source: miEAA, GO Annotations indirect mature

microRNAs (44):
mmu-miR-1187 mmu-miR-1195 mmu-miR-1198-5p mmu-miR-124-3p mmu-miR-148a-3p mmu-miR-15a-5p mmu-miR-17-5p mmu-miR-1892 mmu-miR-1894-5p mmu-miR-1b-5p mmu-miR-290a-5p mmu-miR-292a-5p mmu-miR-3082-5p mmu-miR-3089-5p mmu-miR-340-5p mmu-miR-362-5p mmu-miR-375-3p mmu-miR-466a-5p mmu-miR-466b-3p mmu-miR-466c-3p mmu-miR-466d-5p mmu-miR-466e-5p mmu-miR-466f-3p mmu-miR-466h-5p mmu-miR-466i-5p
mmu-miR-466j mmu-miR-466k mmu-miR-466l-5p mmu-miR-466m-3p mmu-miR-466m-5p mmu-miR-466n-5p mmu-miR-466o-3p mmu-miR-466p-3p mmu-miR-466p-5p mmu-miR-511-3p mmu-miR-5119 mmu-miR-5120 mmu-miR-665-3p mmu-miR-669m-5p mmu-miR-703 mmu-miR-706 mmu-miR-741-3p mmu-miR-804 mmu-miR-9-5p

microRNA set: norepinephrine biosynthetic process (GO:0042421)
